# Z1.ppaaa

Organism: Caenorhabditis elegans
Source: Alliance of Genome Resources curated wild-type expression

post-embryonic cell of pedigree Z1.ppaaa

Genes expressed here (1):
- lin-12 (lin-12/Notch intracellular domain): (Nematoda Life Stage, in situ reporter) PMID:8647389

Identifier: WBbt:0007630
Parent terms: is a post-embryonic cell
